gastrinoma cell
Mus musculus, TISSUES (Jensen lab), knowledge channel; confidence from 1 to 5

A tumor cell that secretes gastrin; most are islet cell tumors of non-beta cells in the pancreas, but some are found at sites such as the antrum of the stomach, the hilus of the spleen, or regional lymph nodes. This is the usual cause of Zollinger-Ellison syndrome.

Identifier: BTO:0001329
Parent terms: is a pancreatic islet cancer cell
Aspect: BrendaTissueOBO

Genes annotated directly (2):
- Cttnbp2 (cortactin binding protein 2): confidence 4, UniProtKB-RC
- Ythdc1 (YTH domain containing 1): confidence 4, UniProtKB-RC
